MP_SHORT_METATARSAL_BONES
Mus musculus, MSigDB 2026.2.Mm, Mammalian Phenotype Ontology

reduced length of the five bones of the hindpaws that articulate proximally with the cuneiform and cuboid bones of the tarsus and distally with the phalanges

Exact source: MP:0004635

Members (11):
- Tmem53 (transmembrane protein 53)
- Acvr1 (activin A receptor, type 1)
- Hoxd12 (homeobox D12)
- Pth (parathyroid hormone)
- Gas1 (growth arrest specific 1)
- Hoxd13 (homeobox D13)
- Sfrp2 (secreted frizzled-related protein 2)
- Gdf5 (growth differentiation factor 5)
- Rspo2 (R-spondin 2)
- Tbx15 (T-box 15)
- Bmpr1b (bone morphogenetic protein receptor, type 1B)
